Organism: Saccharomyces cerevisiae S288C
Source: Gene Ontology annotations
Aspect: biological process
Evidence codes: IMP mutant phenotype

Genes annotated directly (2):
- RAD6 (E2 ubiquitin-conjugating protein RAD6): involved in, IMP PMID:9427760
- UBR1 (E3 ubiquitin-protein ligase UBR1): involved in, IMP PMID:9427760

Further genes annotated to more specific terms (3):
CUP9 CYC8 TUP1

GO term: regulation of dipeptide transport
Any process that modulates the rate, frequency or extent of dipeptide transport. Dipeptide transport is the directed movement of a dipeptide, a combination of two amino acids by means of a peptide (-CO-NH-) link, into, out of or within a cell, or between cells, by means of some agent such as a transporter or pore.
Identifier: GO:0090089
Parent terms: is a regulation of oligopeptide transport
Regulates: regulates dipeptide transport
Child terms with annotated genes: negative regulation of dipeptide transport (3)
